Organism: Sus scrofa
Source: Gene Ontology annotations
Aspect: biological process
Evidence codes: IEA electronic annotation

Genes annotated directly (1):
- EPHA2 (EPH receptor A2): involved in, IEA

Further genes annotated to more specific terms (16):
ADCY1, ADCY10, ADCY2, ADCY3, ADCY4, ADCY5, ADCY6, ADCY7, ADCY8, ADCY9, PDE4A, PDE4B, PDE4C, PDE4D, PDE8A, PDE8B

GO term: cAMP metabolic process
The chemical reactions and pathways involving the nucleotide cAMP (cyclic AMP, adenosine 3',5'-cyclophosphate).
Identifier: GO:0046058
Synonyms: 3',5' cAMP metabolic process; 3',5' cAMP metabolism; 3',5'-cAMP metabolic process; 3',5'-cAMP metabolism; adenosine 3',5'-cyclophosphate metabolic process; adenosine 3',5'-cyclophosphate metabolism
Parent terms: is a purine ribonucleotide metabolic process; is a cyclic purine nucleotide metabolic process
Child terms with annotated genes: cAMP biosynthetic process (10); cAMP catabolic process (6)
